Organism: Homo sapiens
Source: DrugCentral

Targets (5):
- ESR1 (estrogen receptor 1): nuclear hormone receptor
- NR3C1 (nuclear receptor subfamily 3 group C member 1): pKi 7.167; nuclear hormone receptor
- PGR (progesterone receptor): agonist; mechanism of action; pED50 12.796; nuclear hormone receptor
- SHBG (sex hormone binding globulin): pKd 8.91; secreted
- SLC6A4 (solute carrier family 6 member 4): pKi 6.225; transporter

Compound: levonorgestrel
